ETV5::FIGLA
Homo sapiens, Harmonizome dataset JASPAR Predicted Human Transcription Factor Targets 2025

Link: https://jaspar.elixir.no/matrix/MA1945.2
Set type: transcription factor
Association: target gene-transcription factor associations predicted using known transcription factor binding site motifs
Measurement: association by computational motif search

Genes (2500):
CSF2RA, KRTAP2-2, KRTAP2-3, KRTAP4-4, NME8, ASPHD2, KRTAP4-5, KRTAP4-12, LINC02893, KRTAP4-6, KRTAP4-3, KRTAP4-11, TSPYL2, CIMAP1A, KRTAP4-8, TMEM164, SLC39A13-AS1, KRTAP4-2, KRTAP4-1, H4C15, PPAN-P2RY11, TRAPPC9, UBE2L5, QTGAL, KRTAP1-3,
TMEFF2, FBXO11, RUNX1, PLCXD1, BUB1B-PAK6, KRTAP1-5, KRTAP10-3, TFAP4, ZC3H4, KRTAP1-1, DENND4B, NOD2, TRIM11, KRTAP5-2, SRMS, IQUB, KRTAP10-1, CORO1B, YPEL4, STK4, PCDH10, SHISA5, GAL3ST3, AURKAIP1, NCOA3,
FNDC10, EPS8L2, CNRIP1, ZNF367, FAM25G, GNG14, ECHS1, TESMIN, PODNL1, SLIT3, FA2H, SEMA3D, H2BC4, KRTAP10-6, UBR5, MSRB2, CTNNBIP1, PPFIA3, PDE8B, PTPRF, GCGR, BAIAP2L1, SPRED2, ADCY8, KALRN,
EIF3G, CNIH3, KCNQ1, NPDC1, NPAS2, KRTAP1-4, MRPL41, HSF5, LHFPL3, NLRP4, LCE3A, KLK1, OSBPL7, RANBP9, ARRDC1, SETD1B, SPRR1A, BAD, PEDS1, CRLF2, POU2F1, SAE1, DNAJC5, AQP3, FRAT2,
TYROBP, ZNF521, RTL8B, SCGB1A1, KRTAP10-2, PCNX2, SERPINA2, KRTAP5-7, AQP12A, ALPP, RSPH1, NOL4, PADI1, LTBP3, BHLHA15, MFNG, RAB4A-AS1, RHPN1, COL18A1, ARHGEF16, FXYD6-FXYD2, GRIK5, MARK3, POTEB3, SLC25A34,
LRRC73, TRPM5, KRTAP10-5, TSPEAR, POU2AF1, SPMIP5, TBC1D2B, SH2D7, MSN, PLPBP, DENND3, TMPRSS4, CAMK2A, NOVA1, DUT-AS1, H2AC11, DLX2, FAM120C, DEAF1, PXDNL, ZMYND15, KLF14, POLL, ASTN2, TMEM25,
IL23A, KCNB2, KLF4, RNFT2, KRTAP16-1, ENO2, CMTM4, PAEP, NLGN1, TBC1D3G, OPN1MW3, PRKD2, CCL17, SMURF1, INKA2, SCO2, XYLT2, DMRTC1, NANOS3, ZNF761, TMEM52, SMIM29, ERG28, MEIS3, GDNF,
MEMO1, SPPL2A, ZYG11B, PEMT, POLGARF, FTHL17, REV3L, NAV1, OR10Q1, CLN3, SULT1C4, H2AB2, ASTN1, TNS1-AS1, GTF2IRD2B, COL24A1, RRP1B, EIF4G3, ETF1, PLEKHM1, RNF186, ARHGAP9, COL16A1, MIER1, DNAI4,
LINC02762, SUMO2, PRR22, ZDHHC14, TACR1, MYO15A, USF2, NR1D2, ADRB1, GJC2, DNER, ACVR1, UPP2, PDE9A, ACHE, STK39, CRTAC1, SFPQ, IRAK1, LAG3, NOVA2, C1QTNF5, PNLDC1, RCAN1, SCYGR3,
STARD3, CEACAM16, ALPK3, ZNF260, H3C7, RINL, GABBR1, CABP4, DACH1, ECRG4, NPY4R2, PSME1, MRPS23, HS6ST1, GOLGA6L6, GOLGA6L1, GOLGA6L24, GOLGA6L26, ATP7A, PGK1, TOR4A, TPSG1, CELSR2, AKAP17A, ARL6IP4,
HS3ST4, FYCO1, NFE2L2, KIF9, MRM1, KCNK12, TSNAX, CDPF1, PRR29, SLC45A4, TMEM163, GRM4, PRSS21, MRPL33, COL27A1, SYCP2, SH3RF1, UNC13D, ZNF101, KCNK7, CPLX3, EIF3A, REPS2, PTP4A3, ZNF319,
MCRIP2, CHLSN, NUDT14, GPR155, SPRING1, RGPD6, BLVRA, CIART, DCPS, NRL, EOLA2, SYCE3, DLGAP3, LSM14A, ZNF177, NPPC, TCERG1L, MED12, ITGA5, BARHL2, CFAP251, AGGF1, TMIGD2, GOLPH3, TSPAN32,
SLC37A1, ZNRF2, ANAPC2, TINAGL1, INPP5F, RNF167, P2RY8, SEPSECS, ERCC6, MAN1A2, BRD9, TRIP13, GUCY1A2, BORA, KLHL1, CDH15, IPO4, NUDT5, IL22, FUCA2, RGL2, OLFM3, GNG8, SPNS1, PSG4,
PM20D1, CAMK2N2, VIL1, ITM2C, H3C13, CLBA1, SIGLEC5, BCDIN3D, SLC7A6, ADGRD2, RPS12, PRLR, METTL26, SLC26A8, BEND7, PABIR2, TENM1, DHX34, CLSPN, ZFP41, NCF1, SCNN1B, ZNFX1, STX1A, IL17RA,
SLC38A1, AZIN2, STARD4, ANKRD44, PDE4C, PTPN12, DDX56, GALNT15, SEMA3F, KCTD17, NALF2, PRXL2B, ARHGAP30, SMIM44, SLC23A1, MARCHF4, FAM47E-STBD1, MTUS2, KCNK1, PRLHR, SCAF1, MPG, KANK2, PHOX2A, POU3F2,
KRTAP5-11, TNN, CNKSR3, UBE2L3, SOWAHC, FAXC, HMGCLL1, SCGB3A1, SP8, PRTG, TMEM121B, MMP28, KCNK18, ACIN1, PNN, C5, MTMR9, PCOLCE2, GLG1, KCNAB3, CHMP4B, PIR, SCNN1G, TACR3, ZNF574,
LCE3D, FHOD1, ZNF70, LSR, AKR7A3, SIGLEC11, CD27, DNAAF3, LGALS7B, POTEG, WDR5B, KLK6, DMAP1, NDUFC1, ZC4H2, PTGES2, CALML5, PLA2G15, KIAA2013, KRTAP12-4, SLIT2, TPSB2, ZNF395, PRCD, ITGB7,
FSCN2, CAMSAP3, NLRP3, HSPA12B, SLC9A7, KLRG2, PROK2, ZBTB7B, MPST, RBX1, CYP26A1, COPS6, DOK5, EMX2, MINDY3, TH, PDLIM7, CYP2A6, GKN1, TMED8, MYO19, TUBG1, CSTB, CCKBR, GOLGA2,
CCER1, BMP8A, LCE1E, STK38, PTBP3, HOXC13, GBGT1, TBC1D10A, PKD2L1, TGFB1, POPDC1, CHORDC1, TXN2, KCNK3, NAPSA, PLPPR4, OPTC, CTSF, ALOX12B, KRT75, PRRT2, ZNF414, ZNF713, UVSSA, RLF,
AVL9, CLIC4, POLK, GPR63, LMTK1, MOGAT2, CEBPA, LCNL1, STAP2, ADAMTS8, ZNF324, PDE1B, PRSS57, SLC38A3, LRP3, ENTHD1, MOGAT1, RORA, FOXF1, PALD1, MCEMP1, NPLOC4, MMP19, MYO5C, PDCD2,
BBLN, PRB2, PIP4K2A, BFSP2, OGG1, OXER1, TSHZ3, CFAP97, LMBR1, ZMAT3, FCAMR, CDH24, SLC22A23, MED14, ZNF483, EPS15, CLEC11A, SLC6A8, KAT2B, CUX2, MZT1, FASTKD3, SHISA2, STX1B, DNAJB8,
SF3A3, ZNF836, WASHC5, CYB5R3, ZNF69, PHF21A, CD7, PPBP, NCALD, CREB3L4, FRMD1, KCNE5, FBXL17, ADSS1, PRPH2, SIPA1, STAT1, B3GLCT, FOXO6, SLC30A1, NOTCH4, POLR2H, OCEL1, NRAS, ZBTB2,
KIAA0319L, FGD2, FAM20A, DNAAF11, SCRN1, FAM236C, FAM110A, AGO2, USP6NL, ENOPH1, HNRNPDL, FXYD2, MTHFR, GNAQ, NTSR1, H2AB1, XKR6, RNF152, GRIN2B, NQO2, KBTBD8, HPCAL4, ELOVL5, GLTP, KCNV1,
ACOT7, KDM7A, SLC6A20, ACAP2, CAMK1D, SPAG7, CIMAP1B, SCN4B, ELOF1, SBF1, CCN6, FAM120A, PDGFB, ABCB9, SYNJ2, IPPK, ULK4, KRI1, CLCF1, SGSH, S100A4, S100A3, MCTP1, ZIC5, LPCAT1,
SERTAD2, PJA1, DCLRE1B, FOXO4, DOCK11, RNF182, LRFN4, MMP1, KRT31, PRSS58, CDK4, VSIG10L, SIGLEC14, CAMK2G, SESTD1, CRKL, GOLGB1, MAP4K2, B3GNT8, JAKMIP1, UBL4A, FMR1NB, ATP2B4, RAB3A, DEPDC1B,
NECTIN4, GARIN5A, RPL7, CSNK2A2, PRKCA, SSH2, AJAP1, ATP6V0A2, NPHS1, ACTR1B, PRTFDC1, ARHGEF1, HSD17B4, TBC1D25, ABCA2, NATD1, ACTR2, WBP1, HSD3B7, MEST, SBNO1, CCBE1, ZNF441, ZIC2, SAMD5,
ICAM3, RIPK2, ALG11, NEUROG1, COMMD3-BMI1, ADRA2B, UCN2, USP32, ADAMTS7, MRPL40, CNOT6, NUBP2, RALGPS1, SELENOV, CLCN6, KIF21B, ZNRF3, DPM1, SPTBN5, PI4K2B, B4GALT5, FOXQ1, ZNF385A, AMIGO1, DOC2B,
CH25H, EBF4, TLCD1, VTN, SMOX, KRT72, KRT7, TSPY10, IER5L, ADNP2, PGAM5, BCKDHA, ZBP1, LRBA, RNF103-CHMP3, ARPC2, SPTLC2, MYH9, CRABP2, ABAT, RBP5, TLN2, SEPTIN10, DUSP9, ADAMTS5,
ERAP1, GRK1, MPP3, SYT9, CAMK2N1, MRGPRE, AADACL3, SLC8A2, ZDHHC17, EIF5AL1, TSTD1, PPP6C, ARPC5, TNFRSF1A, TMEM266, PILRA, SCYGR4, ZNF43, PRELID2, SEC63, HOXA13, BCL6, GRK5, PPFIA4, LIM2,
PRR20E, AFG3L2, YJU2, NACAD, MRPL23, FLYWCH2, PAPPA, GPR157, SF1, PSIP1, MUCL3, FLNA, ZNF699, POLR1D, FGFR4, SGK3, EFHC2, BRAF, DYNLL1, ADGRA1, NUP50, LEPROT, UNKL, KLHDC7B, SEPTIN9,
SEC14L3, PLEKHN1, OBP2A, CTSW, KRT17, OTUD7B, ANGPTL6, CCDC192, SCYGR6, ZC3H12B, IRF9, MAMSTR, SCYGR1, WDR24, MFAP1, GPR37L1, HSPA12A, IL3RA, ZNF804A, PIGM, SLC38A5, KLK14, GPR26, TSPAN31, CTSB,
FBP1, SEPTIN8, ORAI1, CD302, CD164L2, ZNF835, INSYN2A, MKRN2, CERCAM, SLC6A14, PGPEP1, DPYSL5, GNB3, OTUD1, RERE, PSME4, SERPINI1, SNRPA, RNF227, PDZD2, BRICD5, NFXL1, ZFP82, SLC22A25, CDCA2,
ASNS, FZD9, ATP9B, GHSR, TTBK1, PROC, TICAM1, EXOC4, KRT14, SAMTOR, RTN1, TDRD7, HYAL2, PHYHIPL, NEUROD1, CNNM1, MAGI2, INSM2, DGCR6L, GPATCH2L, SHISA7, PRSS36, MAPRE3, ARHGAP45, MLLT11,
ATIC, TPK1, ATP6V1H, TBC1D3K, FBLIM1, MRPL30, TMEM185B, HCAR2, THSD7A, ZNF579, SURF1, GSTT2B, KCND1, PEX11A, WDR93, SF3B5, EXOC3L4, NCDN, SLC16A11, RNF208, FCHSD2, NR6A1, SLURP1, SULT2B1, METTL6,
DAZAP2, PRR30, GRAMD1C, SIK3, GALT, ATP6V0A1, DOCK3, CD79B, SRRD, HPS4, MYADM, PTEN, PARD6B, HTR5A, CHDH, SLC22A12, SCN4A, PAX4, FBXL6, TRIM47, CTSG, MTMR12, AKR7L, VPS33A, PPP1R12A,
CLDN19, U2AF2, RRP15, TMEM210, SIRPB2, ERCC5, ATP13A4, MCF2L, RELA, AJM1, SETD2, FAM217B, SSTR3, ZNHIT2, SH2B1, CETP, MAJIN, CNOT4, ANGPTL8, SPATA31E1, MYADML2, ZCCHC3, COL22A1, RAB12, TTLL10,
FMNL3, INTS15, KRTAP11-1, CHRND, RAB10, NEURL2, LRP8, ERLN, MMRN2, IER3, ZNF860, WASHC1, LLGL1, SERPINA9, HDAC10, KIAA1549, GRAPL, PCDHAC2, TGIF2LX, PTGFRN, ACOXL, GNG5, CCDC27, ABHD15, OR56A5,
FGF3, RPUSD4, SIRAL1, CARD11, TMEM106A, CEP192, MAN1B1, STAT5B, PSG6, TMEM106B, LMTK3, CCDC200, DCUN1D3, ARHGEF17, SND1, ASIC4, SERPINB9, EMC10, DPP9, UBL5, HMCN2, PLPP6, CLEC1A, GZMB, SMIM10L2B,
NR0B1, SLC1A5, KSR1, PLCD3, DPP4, A3GALT2, DNAH2, RAET1L, ATP11A, SLC27A6, MYBL1, SEMA4G, PTPMT1, GPT, CPEB4, CRB2, PRAP1, NR4A3, CFAP99, AFMID, SPAG8, RETNLB, ZFPM1, ZNF503, BICC1,
GPATCH3, TMEM240, RUFY4, WASL, CCL19, MGAT5B, EDARADD, SLC2A7, IGFBPL1, CAMTA2, ISL2, FAM193B, XKR5, PDZRN3, PPP1R9B, CGB8, CIMIP2A, CYB5R1, YDJC, TP73, CCDC110, PXDN, NRN1, NUDT3, VPS16,
SMIM15, CAPN10, PYGO2, IRX2, S100A7A, CNFN, DERL3, CD63, ARID3A, B3GAT2, LRPAP1, S100A6, FRMPD1, CDK17, HOXA4, CGREF1, CGB3, HOMER2, FBXW2, ZER1, GDPGP1, PPDPF, GJD3, DHRS11, NINJ1,
DMWD, ESYT1, ZC3H10, LRP5, EDC4, VSTM2B, S100A1, OLIG3, AURKB, PHPT1, RPS6KA3, UBQLN1, CCDC7, NPIPA6, CALB1, INTS1, DNAH9, NDUFA7, ATG4D, PKIA, NDUFS3, KCNN1, SH3BGRL, SLC25A11, RAB3GAP2,
PHOSPHO1, WHR1, POU4F2, OMP, RPS6KA1, IFRD2, TGFA, SEZ6L2, ARHGAP8, LHB, NPBWR2, STPG4, QARS1, EFNA5, CCS, RREB1, REEP2, MINDY4, CPA1, CCDC188, BOD1L1, SUN3, SAMD4A, CARHSP1, DNAI2,
PDSS1, USP25, TENT5C, INPP5E, ITPR1, ZC3H12C, ZNF212, HCRT, IQGAP1, BOLA2B, VENTX, MINDY1, PHETA1, F8A1, F8A2, SUCLG2, TMEM238, CDYL2, HS3ST6, PPP1R13B, KBTBD3, CDC25C, GSPT1, CPSF1, MOGAT3,
PPP1R35, MPHOSPH9, CCNI, SLC6A12, VPS35, ORC6, GAB4, JMJD7, JMJD7-PLA2G4B, TRAF6, RAG1, LATS2, SLC1A2, CAMK1, CARD19, SYT5, SLC39A2, GPR27, FAM237A, SPAG11B, PKN1, GPR135, CDH2, NKX1-1, DPYSL2,
MKS1, PRMT6, TRIM6-TRIM34, CENPX, MOSPD1, SLC22A17, PIAS4, GSG1L, PRPF40A, LACTBL1, PPP2R5E, PRR33, CCDC85A, CFAP276, MT1G, ORC4, RTL8A, TTC24, FZR1, KRT5, ODF4, MYBPC2, AGAP1, FOXA1, KCNK9,
TMEM125, MBOAT7, CTRB2, TEX28, TKTL1, FAM234A, NOL9, SFT2D3, ACTL7B, CCDC197, PSME2, FGF4, HECW2, CABLES2, SCGB2A1, LNPK, DIDO1, PEX5L, PPP3R2, SAMD11, AAMP, GLP1R, ATP6V1E2, SLX1A, SLX1B,
RNFT1-DT, DCAF15, PAF1, ZNF362, LHX4, PTPRU, GIPR, KMT2A, CDK16, PGPEP1L, PYCR1, DOCK2, GDF7, AIF1, UBE2Z, CFAP119, CA5A, CRIPTO3, APOO, PAWR, RAB13, TMEM263, ANKRD13C, TMX3, NCAM2,
MRPL14, RNF166, CTU2, IREB2, TRAPPC4, RPS25, FBRS, SHANK3, FOXB2, RIC8B, EEF1D, HDAC5, CLIC6, FCHO1, ZNHIT1, TGIF2-RAB5IF, ADNP, SPATA9, CHRDL2, NSMCE4A, PCDHGA5, NPRL3, VAMP7, TRIM35, ZNF488,
PTPRN2, ARV1, LRRC10B, VSTM2L, SLC4A7, PCSK7, ACTC1, STUB1, PNMA6A, VAMP2, R3HDM4, SGIP1, KDR, NCS1, GAREM2, NAP1L1, HHIPL1, EEF1AKMT4-ECE2, RALGPS2, TBX4, ITPKC, FAM117B, STK24, INHBA, RDH11,
ATXN2, SNX14, MRPL36, SALL1, ARPIN-AP3S2, UAP1L1, SBK1, RGS7, COQ8B, CCDC177, SLC30A9, PPP1CC, POM121L12, SUSD4, FABP5, ZNF813, APRT, MOCS3, CWH43, CPTP, NECAB3, MYL6, ERC2, PROM2, BRD1,
LIF, UBXN1, SECISBP2L, ARFGEF3, FILIP1, AFDN, RBFOX2, PLXNA3, APOBR, LIN9, ASCL5, CSPG4, KRTAP5-1, CD99, THPO, WNT3A, RCAN3, OR51A2, RUMY4, CT45A8, AKAP5, DOCK9, RPF1, MTMR11, CHST12,
TMEM64, NECAB1, NIPAL2, CAMTA1, GREP1, CAPN5, HMGN2, B3GAT3, RASGRP4, SHOX, ATL3, ARHGEF7, APOC2, GOLGA8G, NDRG2, CDK5, KLK10, TRIM10, PLAAT5, AKIRIN2, NOA1, POLR2B, SPRYD3, SOS1, TSSK6,
HPSE, SKP1, COL13A1, VILL, CCDC71L, RNASEH1, CUEDC2, ARMC9, H1-0, MESP2, KMT2C, TG, AUH, CD248, STAU1, ZNF593OS, HNRNPC, GNA12, KCNC1, LAPTM4B, ANKH, HGH1, WIPF2, NT5C, SH3PXD2B,
HUS1B, NBEA, ING3, RBPMS2, HCN1, NRG4, MAU2, CLYBL, ATP7B, SARS1, RNF139, S100A2, DUSP2, GTF2A1, CEND1, TRIM67, EXOSC5, VEZF1, PAX7, CD177, SYDE2, COL4A1, UNC119, MOCOS, PDE5A,
RNF228, LRCH4, BEND5, KLHL34, NDUFS6, MRPL20, SLC27A4, SLC33A2, RALB, PITRM1, SRPK3, CMBL, TUBB4A, NEK4, CATSPERT, DUSP12, ST14, XPO7, KRTAP5-4, ATP2A1, KIAA0930, SYT2, ANO2, ZNF672, ASPDH,
JOSD2, RCAN2, BCAR1, CHN1, TMEM255B, BIK, DND1, SLC38A8, ZNF592, TTLL8, NUP160, FBXL7, EFR3B, TCFL5, NOTCH2NLB, ANKRD2, CMC1, UTP11, ALDH2, GALR2, CLCNKB, XRN1, ACAP1, RPS15, PLAUR,
BEX2, ATP8A1, HINFP, STRADA, APOL1, OR9A4, SPMAP1, ZNF467, USP48, THOC3, CALCR, H2BW1, CIAO1, TMEM127, KIF1C, EMC4, WWC3, ATPAF1, IRF7, SLC37A3, DPH6, TMEM65, CAMKMT, TBKBP1, TNFRSF11A,
HS3ST5, FAM53A, RBM48, TRMT1L, TESC, SNX10, HRCT1, KCNIP4, SLFN11, CDK9, ALG1L2, ASH2L, UBA52, EIF4EBP3, MYO7A, GSTM4, CYP2E1, MAPK8IP3, XRCC4, GIMAP5, MCAT, CDK3, ABCA3, SLC12A6, EGR1,
STPG1, TMEM170B, DAPK1, RFNG, ENTPD8, ARHGAP35, SLC35E1, GSTZ1, HAGH, RMND5B, GPR152, AACS, LINC02560, RTL5, RETREG3, KCNF1, PIGF, NPTXR, TMEM182, SLC67A2, LPCAT4, CHST8, ALDH9A1, SLC23A3, PPM1J,
SLC16A2, CEP170B, GRSF1, INTS8, F5, SNX4, CERT1, CCDC69, RNF111, NAA25, CXCL16, NCAN, FKBP1A, RPIA, PTCHD3, CPSF4L, TBC1D3E, CERKL, PYDC1, PLEKHD1, VAMP8, ZNF525, SQSTM1, ZNF281, KRTAP5-3,
GLUL, FAM151A, PHF8, IL1RN, ACBD3, SLC35E2B, KCNK17, MRGPRD, NUDCD3, CCDC85C, MEGF9, POLD4, RHOF, PLA2G2C, LYAR, ZBTB49, RNASEH2A, USP9X, ZIK1, MAGEA9B, ZNF407, ERGIC3, CERS1, UPK3BL1, EFCC1,
LRRC14, FOXP2, CCDC86, KRT16, ELAPOR2, MCTS2, DNM1L, SETD7, IL27RA, FBXO33, GLRX3, PCDHA4, PRR3, HROB, FAM50A, RNF145, PDCD10, IFNL4, ACAD10, C6orf89, SAMD14, LIPT2-AS1, COA8, ATP6V0C, OLIG2,
SLC6A3, RNF144A, STEAP1, IFFO2, CEACAM19, DHX58, RBP1, PCDHA6, VWA1, AGFG2, METTL22, SLC13A5, NRIP3, PGGHG, FN3K, AKR1B10, C2CD4B, TMPRSS6, KRTAP19-7, ZSCAN29, SNAPC5, MCFD2, SLC12A2, PLPP2, LRRC58,
EAF1, DTD1, HNF1A, ARFRP1, KLHDC4, ABCB6, C1QC, CHST1, ACBD4, ENOX1, COLEC11, NOL4L, OR6B2, RFX6, OCM2, ST20-MTHFS, PELI1, UBQLN3, WBP1L, PLEKHA6, NLRP5, SLC7A6OS, PRMT7, LTN1, TXNDC12,
CCL24, TTLL4, CD2BP2, SERGEF, SIRPD, TGIF2LY, PRDM16, VGLL2, CATSPERG, CHCHD1, CCDC88B, ADGRB2, SEC14L5, MAN1C1, LAMTOR4, GRM5, PGAP1, TMEM271, HNRNPF, SDE2, SIRT6, ANKRD24, ANKRD39, ANKRD23, UGP2,
MCM5, LPCAT2, MUC1, HEATR9, VWA7, KRTAP27-1, CORO7-PAM16, RGS16, FGF10, NMUR1, SCRIB, KLHL32, LYPLA2, ADAMTS2, SYCE2, HDLBP, ISG15, IFNL3, EXOC3L1, PDCL, ARHGAP6, FOXRED2, PIGW, HIP1R, PNKP,
ATP13A1, CA8, AP1S3, MRGPRG, CAMK2D, MMAB, SQLE, ZMYM2, GTF3C2, MXD3, PTPRH, SLC35G5, LY6L, CLPSL2, ARHGAP23, RAET1G, GXYLT2, QPRT, NGFR, S100A14, WWC2, CKM, DGKI, NLRP2, LY6G6C,
ASIC3, SLC25A32, RNF224, IGFBP5, ADAMTS18, SMC1A, CACNB1, COLGALT1, RBM8A, HCAR3, DISC1, STXBP2, ALG12, DGKE, FBXL19, CRIP3, CTHRC1, SLC35D4, KCTD15, IL1RAPL2, LIN7A, KIF20B, GMIP, RHCG, RIBC2,
SMC1B, MMD2, RBPMS, ROCK1, ZFP69, DOCK6, PTPRCAP, EZHIP, AKAIN1, CCN2, ART5, ZSWIM2, CILP, AK9, DALRD3, NOG, HP1BP3, MRPL37, SENP2, ADCK1, DCAF12L2, FOXA2, PLVAP, RELT, MAP3K14,
ALLC, GIGYF1, WRAP73, SLC30A8, GSKIP, FBXL18, EDN2, NCKAP5L, KBTBD12, TMEM221, DENND1B, TARM1, CCDC92, E2F4, ATAD3B, DRC11, EPX, KLF17, RPS17, HRURF, DNMT3L, PDIA3, STRN4, PDE8A, VPS26C,
TSPAN16, SOX10, MUC5B, STON1-GTF2A1L, NKX2-8, ITPA, CMTM1, KRTAP17-1, DNTT, RTN2, DYNLT2B, FOXE1, EDAR, BCL7B, MIDN, MEGF6, ANKRD36, TK1, PHGDH, SULT1A3, ERI2, BCL2, TEX13A, DEPDC5, RYR3,
QRFPR, GALNT6, CLK3, CRIPT, DCDC2, NTN3, MYH14, PRAME, SLC66A2, LRRC4, TEDDM1, MBD4, VIPR1, ABCA13, OR52K1, CACNA1B, CKAP2L, CCDC137, DDIT4, SACK1F, DEPP1, PTS, OSGIN1, CALML3, TNIP1,
OSBPL3, CXXC5, RUVBL2, CREB3L3, USP5, LINGO2, MUC5AC, ZNF213, MGAT4B, LIMK2, XRCC2, UXS1, EBF1, ZBTB11, KAT6B, RBM26, C1D, KRT32, POLI, TTLL7, CCDC28B, PUS1, EOMES, NPY2R, SLC68A1,
FAM227A, MYLIP, KCNIP2, DBNDD2, MNX1, HPCA, PMPCA, ENTR1, GPX2, POLR2C, TBC1D9, BAIAP2L2, ZEB1, SAFB2, CLMP, HCN2, PPP1CA, RABEPK, BMP7, PPM1H, ARMC3, ECM1, IFT20, CLSTN1, PLEKHM2,
PLCB3, DNAJB14, TTLL9, DUSP15, IL32, KRTAP12-1, ZNF557, HOOK2, NPC2, GALE, XPNPEP2, CRTC2, DCTN5, OR1F1, INCA1, CD58, PRSS22, ASB1, EPB41L2, NKAIN2, TLE6, ANO9, TEX13C, RFLNA, KLF16,
POU4F3, VPS18, MIA3, MAX, YWHAG, ZNF496, HLA-DMA, GABRB2, CNOT7, SIGMAR1, ASB10, XKR4, THSD8, SLCO3A1, TNFAIP1, SEMA4D, IFT70B, GIPC3, OXNAD1, MBD5, LYN, FOXD4L6, ARRDC2, ARMH1, RAMAC,
FOXD4, NETO1, CEP120, SOCS6, TCF21, CCDC107, ANKRD33B, SLC25A37, SMIM1, CFAP73, RSL1D1, CD163L1, CORIN, PLCG1, MIS12, ACACB, DST, BEND6, IDNK, MCM8, SCGB1D1, LRRC26, RFK, FSIP1, YJEFN3,
RPRD2, ZNF501, DSEL, DPF1, FSCN1, ATXN3, NAPRT, IRF2BP1, CRISPLD2, PTP4A2, TAF9B, DLGAP2, COBL, GDI2, HBEGF, ZDHHC12, SORCS3, ELF2, NUDT21, PTPRJ, SDC3, RRAGD, TAF6, PPIE, NXN,
IFNGR1, ANKRD35, CHIC2, ZAP70, AHNAK2, TRAF4, CST8, EML4, GNPDA1, ROBO4, APOA2, GSK3B, SBDS, ZNF736, FUT3, GFRA3, CKAP4, ZNF804B, FAM171A1, DESI2, TGFBR2, RPL15, PGAM4, SLCO5A1, NADK2,
SPAM1, ARL4A, ZNF7, PAPSS2, ARHGEF6, SLC26A9, AGTPBP1, PTPRA, ALDH18A1, ZNF879, THSD7B, TBCB, PRR7, ASH1L, MSTO1, RNF14, CD33, KCTD2, ZNF225, PIPOX, ITSN2, TIAM1, METTL17, TSC22D1, ACKR4,
SERPINB8, TJP3, DIRAS1, SPATA2, MT1HL1, CCR2, CYSTM1, CASKIN1, PMEPA1, SRPX, PRRG1, CTSD, NKD2, MANBA, INSR, SULT1A2, RGS6, KLHL12, NSMCE2, SLC25A30, PPP2R5C, RAB5C, SLC35F5, FAM90A17, FAM90A16,
FAM90A9, FAM90A15, FAM90A20, FAM90A5, FAM90A13, FAM90A8, FAM90A18, FAM90A14, FAM90A3, CPZ, FJX1, RPL12, LRSAM1, LGALS1, PABPC4, EIF2B5, MMP24OS, TBX2, UNC5C, REP15, ZIC4, ST3GAL3, TBC1D2, ZNF497, MTRFR,
SGPL1, L1TD1, RAB28, MEIS2, HIC1, F2RL2, ELOVL1, MED29, ABTB3, OGFRL1, PIK3C3, CDH23, DIP2A, NMI, CYP24A1, RNASEH2C, VNN1, SYT15, PSPN, ADAM29, PLA2G4C, SLC18A3, RHBDL1, ANKRD34B, XAGE1A,
MAP3K13, IHH, RAB43, SPC24, OGDHL, NPPB, CACNB4, SMAGP, RBFOX3, VCY, HSP90B1, PYGB, LRRC37A3, ANKRD40CL, OGFOD3, CELF1, BORCS8, SCX, MAPK14, TRIM36, TMEM44, CCDC102B, CALCOCO2, SORBS1, PCBP1,
DTX3L, MDFI, F8A3, SYTL2, ABCC3, VWC2, VAV1, CHD6, GPIHBP1, MRPL12, TEX12, TIMM44, RASSF10, CYP4F11, RUVBL1, EEFSEC, KCNA6, GOLM1, ZNF385B, BCR, GPR37, TEKTL1, COMP, TRMT10B, THAP1,
EIF1AX, SENP3, NCAPG, FNDC11, CCDC112, PIK3R2, COQ9, CIAPIN1, ZKSCAN2, CDC27, FAM168A, PLBD1, NR1I3, PPT2, FLNB, AGRN, AMPH, MBTD1, TRAPPC10, MUC4, JARID2, IMP4, VMA22, ULK1, OR51E1,
JAKMIP2, PCED1A, FOXB1, IGLL1, ICA1L, SPTBN2, ARMCX6, PPTC7, CLPTM1L, ZBTB12, SOHLH1, KLHL2, PPP4R3A, NUFIP2, ZCCHC17, DNAJB12, CLIC3, ZBTB18, DUS4L, COG5, DUS4L-BCAP29, SIN3B, WBP4, PEA15, RNF123,
TTC13, AQP12B, SFRP2, KIF2C, PRSS12, KCNA5, CC2D1B, NANOS2, INTU, NKPD1, COCH, PEX39, DNAAF9, FAM236B, CPNE5, ZAR1, KHDRBS3, PABPN1, CLTRN, ULBP1, CHST5, DAZAP1, TPRX1, ZBTB46, CCDC122,
KREMEN1, PRUNE1, IFFO1, ZC2HC1A, PIANP, DBH, CRYGA, NUP188, NID2, GTPBP10, YIPF3, BORCS6, SLC14A1, PRDM8, SLC49A3, SLC4A11, DHFR, MICAL3, BPIFB4, SLC25A10, PDF, UBE2Q2, KCNK4, ERFE, ANKS1B,
FARP1, CCDC169-SOHLH2, ANO7, RAB6C, SIRT7, MAVS, POTEC, EIF4A1, AANAT, FOXN1, ROGDI, RAB5A, RBM15, EEF1G, ZNF280C, GGT6, NR5A1, OR2V1, MTERF2, SLC7A4, UQCR10, PLCD1, WDFY3, AVPR1B, SEPTIN3,
SCARF2, SPATA2L, NUDT16L1, OCSTAMP, JPH4, TNRC6A, EN1, FOS, LY6G6F, CCDC51, GABRE, CDRT15L2, SNX5, ZSWIM6, CASP10, PTGES3, ST6GALNAC4, AMDHD1, CCDC38, SLC5A8, OR4D9, INTS11, GPR52, SRSF4, KY,
TUBB6, ST3GAL1, PADI6, CRACDL, ZNF384, PIP5K1B, CD207, WFDC1, TMEM38A, HOXD3, EPN3, CKMT2, GOLGA8B, INPPL1, ATP6V0B, SUN5, SCUBE3, ALDOB, KRT34, LINS1, BCL2L2, ZDHHC20, GNS, TBC1D30, CYP11B2,
CD8A, TM4SF20, FOXD2, API5, P2RY1, CYP2J2, EXOSC4, ITGB2, SPTBN1, CTNNBL1, EVPL, CNTNAP3, ADPRS, CS, FSTL4, DYNC1LI1, PPP3CA, ZNF205, PRR20G, STT3B, LCORL, CHRNA2, ZP2, NME1-NME2, OR2S2,
RNF115, AVIL, ENOX2, CD209, HOXD13, SERPINA3, GAPDH, TNFRSF12A, SMCR8, SLC51A, ZDHHC19, YTHDF1, TTC22, TMEM132E, OR5I1, NRK, IPO8, AGA-DT, ZNF764, NDUFA13, RUMY2, MTPN, TBC1D5, LZTR1, SPATA6,
ANHX, UBA2, NCCRP1, KDM3B, DDX39B, PLAAT3, CCDC87, ARFGEF1, UBE2R2, HDGFL1, DCAF11, GAPVD1, TBC1D3I, MXD4, RABAC1, RAB6A, CLASP1, ROM1, GALNS, MYOC, DDAH2, SNX30, ARHGEF35, CPXCR1, CPNE7,
TMEM132A, ADD1, SPESP1, AK1, MYORG, ARB2A, MAB21L4, TNFRSF10A, KLC3, MATN3, BOLA3, NRG3, GPR31, RPP38, PNMA2, AXIN1, MTX1, ALG3, EEF1AKMT4, PFN2, ETFA, IRS4, NEK2, PDLIM2, ANKRD42-DT,
NKX6-3, ZCCHC2, PXMP2, FABP6, TESK1, TRAK1, TM4SF1, CCDC25, DNAJB2, HLA-DOA, NID1, NPAS4, OTOG, AGK, LARP1, HNRNPK, MCPH1, ZSCAN5C, TMC2, DMTN, NPAS3, PRKCSH, TFDP2, DDHD1, LILRA5,
RASGRP2, ATP6V1C2, CSRNP2, BTN3A3, CHD7, PPIC, MPND, ZNRF4, BTG1, GCSH, CREG1, APLNR, NBPF26, NOTCH2NLC, MAP3K4-AS1, NDUFAF4, ADAMTS3, TRIM17, RBMS1, AGBL2, DNAJC24, DCDC1, CADPS, DDN, MATR3,
EMILIN3, RARS1, MED15, HYCC1, RASA4, SRRM4, MAGEB5, TRPM1, CCDC92B, PRR35, RFX4, CCDC30, NPRL2, SLC25A23, USP27X, DPEP3, PLA2G2F, AKAP1, RNASE1, RGPD1, SH3GLB2, LHX9, PLAGL1, RPL6, GNPTG
